Organism: Caenorhabditis elegans
Source: Gene Ontology annotations
Aspect: molecular function
Evidence codes: IBA biological aspect of ancestor; IEA electronic annotation

Genes annotated directly (1):
- pisy-1: enables, IEA; IBA

GO term: CDP-diacylglycerol-inositol 3-phosphatidyltransferase activity
Catalysis of the reaction: myo-inositol + CDP-diacylglycerol = 1-phosphatidyl-1D-myo-inositol + CMP + H+.
Identifier: GO:0003881
Synonyms: phosphatidylinositol synthase activity
Parent terms: is a CDP-alcohol phosphatidyltransferase activity
